Organism: Xenopus laevis
Source: Alliance of Genome Resources disease annotations
Evidence codes: IEA electronic annotation

Associated genes (14):
- alox5.L (arachidonate 5-lipoxygenase L homeolog): marker via orthology, IEA based on ALOX5 (Hsa)
- alox5ap.S (arachidonate 5-lipoxygenase activating protein S homeolog): marker via orthology, IEA based on ALOX5AP (Hsa)
- prdx5.L (peroxiredoxin 5 L homeolog): marker via orthology, IEA based on PRDX5 (Hsa)
- alox5ap.L (arachidonate 5-lipoxygenase activating protein L homeolog): marker via orthology, IEA based on ALOX5AP (Hsa)
- prdx5.S (peroxiredoxin 5 S homeolog): marker via orthology, IEA based on PRDX5 (Hsa)
- il10.S (interleukin 10 S homeolog): implicated via orthology, IEA based on IL10 (Hsa)
- alox5.S (arachidonate 5-lipoxygenase S homeolog): marker via orthology, IEA based on ALOX5 (Hsa)
- cxcl8a.S (C-X-C motif chemokine ligand 8a gene 1 S homeolog): marker via orthology, IEA based on CXCL8 (Hsa)
- il10.L (interleukin 10 L homeolog): implicated via orthology, IEA based on IL10 (Hsa)
- il1b.L (interleukin 1 beta L homeolog): marker via orthology, IEA based on IL1B (Hsa)
- il1b.S (interleukin 1 beta S homeolog): marker via orthology, IEA based on IL1B (Hsa)
- cxcl8a.L (C-X-C motif chemokine ligand 8a gene 1 L homeolog): marker via orthology, IEA based on CXCL8 (Hsa)
- cxcl10.S (C-X-C motif chemokine ligand 10 S homeolog): marker via orthology, IEA based on CXCL10 (Hsa)
- cxcl10.L (C-X-C motif chemokine ligand 10 L homeolog): marker via orthology, IEA based on CXCL10 (Hsa)

Disease: common cold
An upper respiratory tract disease which involves inflammation of the mucous membranes of the nose, throat, eyes, and eustachian tubes with watery then purulent discharge. This is an acute contagious disease caused by rhinoviruses, human parainfluenza viruses, human respiratory syncytial virus, influenza viruses, adenoviruses, enteroviruses, or metapneumovirus.
Identifier: DOID:10459
Synonyms: acute coryza; acute nasopharyngitis; acute rhinitis; Acute viral rhinopharyngitis; Catarrh; Catarrhs
Parent terms: is a Enterovirus Infections; is a Respiratory Tract Infections; is a upper respiratory tract disease
